NUP85
Homo sapiens, Enrichr library huMAP

Set type: proteins that physically interact with the named protein or belong to its complex
Resource: http://proteincomplexes.org/

Genes (18):
- AAAS (aladin WD repeat nucleoporin)
- GLE1 (GLE1 RNA export mediator)
- NDC1 (NDC1 transmembrane nucleoporin)
- NUP107 (nucleoporin 107)
- NUP133 (nucleoporin 133)
- NUP153 (nucleoporin 153)
- NUP160 (nucleoporin 160)
- NUP205 (nucleoporin 205)
- NUP210 (nucleoporin 210)
- NUP35 (nucleoporin 35)
- NUP37 (nucleoporin 37)
- NUP43 (nucleoporin 43)
- NUP98 (nucleoporin 98 and 96 precursor)
- NXF1 (nuclear RNA export factor 1)
- SMPD4 (sphingomyelin phosphodiesterase 4)
- SUMO1 (small ubiquitin like modifier 1)
- TMEM209 (transmembrane protein 209)
- TMEM214 (transmembrane protein 214)
